iModulon: MbcA+Rv3249c+Rv3066 iModulon
Species: Mycobacterium tuberculosis H37Rv
Database: iModulonDB, dataset modulome
Regulator: mbcA and Rv3249c and Rv3066
Function: iModulon that maps to the intersection of the Rv1990c, Rv3249c, and Rv3066 regulons
Category: Virulence/Persistence
Overlap with the known regulon: precision 0%, recall 0%
Method: independent component analysis of an RNA expression compendium
Expression variance explained: 0.26%

Member genes:
- Rv3064c: integral membrane protein [Function unknown]
- mmr (Rv3065): multidrug resistance protein Mmr [Inorganic ion transport and metabolism]
- Rv3066: DeoR family transcriptional regulator [Transcription]
